Set: Calcium Ion Transmembrane Transporter Activity (GO:0015085)
Species: Homo sapiens
Database: Enrichr library GO Molecular Function 2026
Set type: genes annotated to a Gene Ontology molecular function
Resource: http://www.geneontology.org/

Genes (78):
ANO9, ATP2A1, ATP2A2, ATP2A3, ATP2B1, ATP2B2, ATP2B3, ATP2B4, ATP2C1, ATP2C2, CACNA1D, CACNB2, CHRNA7, CUL5, FAIM2, GHITM, GRIN1, GRIN3B, GRINA, ITPR1, ITPR2, MCOLN1, MCOLN2, MCOLN3, MCU,
ORAI1, PANX1, PANX3, PKD1, PKD1L1, PKD1L2, PKD1L3, PKD2, PKD2L1, PKD2L2, PKDREJ, PSEN1, RYR1, RYR2, SEC61A1, SLC11A2, SLC24A1, SLC24A2, SLC24A3, SLC24A4, SLC24A5, SLC30A1, SLC8A2, SLC8B1, TMBIM1,
TMBIM4, TMBIM6, TMC1, TMC2, TMCO1, TMEM165, TPCN2, TRPA1, TRPC1, TRPC3, TRPC4, TRPC4AP, TRPC5, TRPC6, TRPC7, TRPM1, TRPM2, TRPM3, TRPM6, TRPM7, TRPM8, TRPV1, TRPV2, TRPV3, TRPV4,
TRPV5, TRPV6, UCP3
